Relations of Homo sapiens DNAJC8 in curated interaction databases, through Pathway Commons

DNAJC8 interacts with ACTC1 (BioGRID) [PMID 30890647]; AGTR1 (IntAct/BioGRID) [PMID 28298427]; ANKRD11 (BioGRID) [PMID 33957083]; ANXA2 (BioGRID) [PMID 22863883]; ANXA5 (IntAct/BioGRID) [PMID 27173435]; APEX1 (BioGRID) [PMID 34079125]; APP (BioGRID) [PMID 21832049]; ATAD5 (BioGRID) [PMID 33957083]; ATF1 (BioGRID) [PMID 35271311]; ATRX (BioGRID) [PMID 33957083]; BAG1 (BioGRID) [PMID 34428256]; BAZ2A (BioGRID) [PMID 33957083]; BIRC3 (BioGRID) [PMID 30948266]; BMS1 (BioGRID) [PMID 33957083]; BRD2 (BioGRID) [PMID 33957083]; BRD4 (BioGRID) [PMID 32416067, 35987950]; BTF3L4 (BioGRID) [PMID 33961781]; C1QBP (BioGRID) [PMID 33957083]; C1orf52 (BioGRID) [PMID 33957083]; CBX3 (BioGRID) [PMID 34079125]; CBX5 (BioGRID) [PMID 33957083]; CCDC97 (BioGRID) [PMID 33957083, 33961781]; CENPC (BioGRID) [PMID 33957083]; CHD1 (BioGRID) [PMID 33957083]; CHERP (HPRD) [PMID 12234937].
DNAJC8 interacts with CNTROB (IntAct/BioGRID) [PMID 26496610]; COIL (BioGRID) [PMID 34079125]; CST1 (BioGRID) [PMID 35271311]; CTNNB1 (IntAct) [PMID 20195357]; CTR9 (BioGRID) [PMID 33957083]; CUL5 (BioGRID) [PMID 35831314]; DCTN2 (BioGRID) [PMID 33957083]; DDX10 (BioGRID) [PMID 33957083]; DDX42 (BioGRID) [PMID 35271311]; DDX46 (BioGRID) [PMID 35831314]; DHX15 (BioGRID/HPRD) [PMID 12234937, 35831314]; DHX9 (BioGRID) [PMID 33957083]; DNAJB1 (BioGRID) [PMID 35271311]; DNAJB11 (BioGRID) [PMID 35831314]; E2F4 (BioGRID) [PMID 35253629]; E2F6 (BioGRID) [PMID 33957083]; EED (BioGRID) [PMID 33957083]; EGR1 (IntAct/BioGRID) [PMID 26496610]; EHMT2 (BioGRID) [PMID 33957083]; EIF1AX (BioGRID) [PMID 33961781]; EIF4G2 (BioGRID) [PMID 33957083]; EIF6 (BioGRID) [PMID 33957083]; ELOC (BioGRID) [PMID 33957083]; EMC2 (IntAct/BioGRID) [PMID 26496610]; ERH (BioGRID) [PMID 33957083].
DNAJC8 interacts with ESR1 (IntAct/BioGRID) [PMID 31527615]; EWSR1 (BioGRID) [PMID 24999758]; FAM204A (BioGRID) [PMID 33957083]; FBXO25 (BioGRID) [PMID 23940030]; FTSJ3 (BioGRID) [PMID 33957083]; FUS (BioGRID) [PMID 35271311]; G3BP1 (BioGRID) [PMID 26777405]; GDI2 (BioGRID) [PMID 35271311]; GH1 (IntAct) [PMID 17353931]; GNL2 (BioGRID) [PMID 33957083]; GPATCH11 (BioGRID) [PMID 33961781, 35271311]; GTF2A1 (BioGRID) [PMID 33957083]; H1-10 (BioGRID) [PMID 33957083]; H2BC10 (BioGRID) [PMID 34079125]; H2BC4 (BioGRID) [PMID 34079125]; H2BC6 (BioGRID) [PMID 34079125]; H2BC7 (BioGRID) [PMID 34079125]; H2BC8 (BioGRID) [PMID 34079125]; H3C1 (IntAct/BioGRID) [PMID 29568061]; H3C10 (IntAct/BioGRID) [PMID 29568061]; H3C11 (IntAct/BioGRID) [PMID 29568061]; H3C12 (IntAct/BioGRID) [PMID 29568061]; H3C2 (IntAct/BioGRID) [PMID 29568061]; H3C3 (IntAct/BioGRID) [PMID 29568061]; H3C4 (IntAct/BioGRID) [PMID 29568061].
DNAJC8 interacts with H3C6 (IntAct/BioGRID) [PMID 29568061]; H3C7 (IntAct/BioGRID) [PMID 29568061]; H3C8 (IntAct/BioGRID) [PMID 29568061]; HBS1L (HPRD) [PMID 12234937]; HDGFL2 (BioGRID) [PMID 33957083]; HDLBP (BioGRID) [PMID 33957083]; HECW2 (BioGRID) [PMID 24163370]; HELLS (BioGRID) [PMID 33957083]; HMGA1 (IntAct/BioGRID) [PMID 18850631]; HNRNPA1 (BioGRID) [PMID 33957083]; HNRNPA2B1 (BioGRID) [PMID 33957083]; HNRNPM (IntAct/BioGRID) [PMID 30021884]; HSPA1L (BioGRID) [PMID 35271311]; HSPA4L (BioGRID) [PMID 26344197]; HSPA5 (BioGRID) [PMID 26344197]; HSPA9 (BioGRID) [PMID 26344197]; HSPD1 (BioGRID/HPRD) [PMID 12234937, 35831314]; HSPH1 (BioGRID) [PMID 35271311]; HTRA4 (IntAct/BioGRID) [PMID 31470122]; HUWE1 (BioGRID) [PMID 25147182]; HYOU1 (BioGRID) [PMID 26344197]; IFITM3 (HPRD) [PMID 12234937]; IKBKG (IntAct/BioGRID) [PMID 20098747]; LAMP1 (BioGRID) [PMID 35271311]; LMNA (IntAct/BioGRID) [PMID 29568061, 35271311].
DNAJC8 interacts with LRRC47 (BioGRID) [PMID 33957083]; LTV1 (BioGRID) [PMID 33957083]; MACROH2A1 (BioGRID) [PMID 33957083]; MAPT (IntAct) [PMID 35063084]; MEPCE (BioGRID) [PMID 29845934]; METTL13 (BioGRID) [PMID 26344197]; MFAP1 (BioGRID) [PMID 33957083]; MMGT1 (IntAct/BioGRID) [PMID 26496610]; MRPS31 (BioGRID) [PMID 33957083]; MYC (BioGRID) [PMID 35013218]; MYCN (BioGRID) [PMID 35013218]; NCL (BioGRID) [PMID 33957083]; NEDD8 (BioGRID) [PMID 26344197]; NIFK (BioGRID) [PMID 34079125]; NIP7 (BioGRID) [PMID 35271311]; NOC4L (BioGRID) [PMID 33957083]; NOL8 (BioGRID) [PMID 33957083]; NOP56 (BioGRID) [PMID 34079125]; NRG1 (HPRD) [PMID 12234937]; NUCB1 (BioGRID) [PMID 33957083]; NUDT8 (BioGRID) [PMID 33961781]; OTUB1 (IntAct) [PMID 26752685]; P4HA1 (BioGRID) [PMID 35271311]; PA2G4 (IntAct/BioGRID) [PMID 27173435]; PARP1 (BioGRID) [PMID 34079125].
DNAJC8 interacts with PDLIM5 (BioGRID) [PMID 26344197]; PES1 (BioGRID) [PMID 33957083]; PHF5A (BioGRID/HPRD) [PMID 12234937, 35831314]; PIGS (IntAct/BioGRID) [PMID 26496610]; PIN4 (BioGRID) [PMID 22939629]; PKN2 (BioGRID) [PMID 33961781]; PMAIP1 (BioGRID) [PMID 32913203]; PMPCA (BioGRID) [PMID 33957083, 33961781]; PMPCB (BioGRID) [PMID 33957083, 33961781]; POLR1G (BioGRID) [PMID 34079125]; POP1 (BioGRID) [PMID 33957083]; PPM1G (BioGRID) [PMID 33957083]; PPP3R1 (BioGRID) [PMID 33961781]; PPP4R2 (BioGRID) [PMID 35271311]; PPP4R3A (BioGRID) [PMID 35271311]; PPP5C (BioGRID) [PMID 33957083]; PUF60 (BioGRID) [PMID 35831314]; PUS7 (BioGRID) [PMID 33961781]; PYM1 (BioGRID) [PMID 33957083]; RAD18 (BioGRID) [PMID 31076518]; RALY (BioGRID) [PMID 33957083]; RAP1A (BioGRID) [PMID 22939629, 33961781]; RBBP4 (BioGRID) [PMID 33957083]; RBM17 (BioGRID/HPRD) [PMID 12234937, 35271311, 35831314]; RBM28 (BioGRID) [PMID 33957083].
DNAJC8 interacts with RBM39 (BioGRID) [PMID 35271311]; RCL1 (BioGRID) [PMID 33957083]; RECQL4 (BioGRID) [PMID 34921745]; REEP5 (IntAct/BioGRID) [PMID 26496610]; ROCK2 (BioGRID) [PMID 33961781]; RPF2 (BioGRID) [PMID 33957083]; RPL17 (BioGRID) [PMID 33957083]; RPL30 (BioGRID) [PMID 33957083]; RPL34 (BioGRID) [PMID 33957083, 34133714]; RPL35A (BioGRID) [PMID 33957083]; RPL4 (BioGRID) [PMID 33957083]; RPL6 (BioGRID) [PMID 33957083]; RPL7 (BioGRID) [PMID 33957083]; RPL7A (BioGRID) [PMID 33957083]; RPLP0 (BioGRID) [PMID 33957083]; RPN2 (BioGRID) [PMID 36168628]; RPP30 (BioGRID) [PMID 33957083]; RPS12 (BioGRID) [PMID 33957083]; RPS21 (BioGRID) [PMID 33957083]; RPS23 (BioGRID) [PMID 33957083]; RPS3A (BioGRID) [PMID 33957083]; RPS6 (BioGRID) [PMID 34079125]; RPS8 (BioGRID) [PMID 33957083]; RRP12 (BioGRID) [PMID 33957083]; RRP9 (BioGRID) [PMID 33957083].
DNAJC8 interacts with SF1 (IntAct) [PMID 26420826]; SF3A1 (BioGRID/HPRD) [PMID 12234937, 33957083, 33961781, 35271311, 35831314]; SF3A2 (IntAct/BioGRID/HPRD) [PMID 12234937, 17332742, 35271311]; SF3A3 (BioGRID) [PMID 35271311]; SF3B1 (BioGRID/HPRD) [PMID 12234937, 33957083, 33961781, 35271311, 35831314]; SF3B2 (BioGRID) [PMID 33957083, 35271311, 35831314]; SF3B3 (BioGRID/HPRD) [PMID 12234937, 33957083, 35271311]; SF3B4 (BioGRID/HPRD) [PMID 12234937, 35271311]; SF3B5 (BioGRID/HPRD) [PMID 12234937, 35271311]; SF3B6 (BioGRID/HPRD) [PMID 12234937, 33957083, 35271311]; SIRT1 (BioGRID) [PMID 33957083]; SLC4A1AP (BioGRID) [PMID 33957083, 33961781, 35271311]; SLK (BioGRID) [PMID 33961781]; SMARCAD1 (BioGRID) [PMID 33957083]; SMNDC1 (HPRD) [PMID 12234937]; SND1 (IntAct/BioGRID) [PMID 27173435]; SNRPA1 (BioGRID/HPRD) [PMID 12234937, 35831314]; SNRPB (BioGRID/HPRD) [PMID 12234937, 35271311, 35831314]; SNRPB2 (IntAct/BioGRID/HPRD) [PMID 12234937, 27173435, 35271311]; SNRPD1 (HPRD) [PMID 12234937]; SNRPD2 (BioGRID/HPRD) [PMID 12234937, 35271311, 35831314]; SNRPD3 (BioGRID/HPRD) [PMID 12234937, 35831314]; SNRPE (HPRD) [PMID 12234937]; SNRPF (BioGRID) [PMID 35271311]; SNRPG (HPRD) [PMID 12234937].
DNAJC8 interacts with SREK1 (BioGRID) [PMID 33957083]; SRP14 (BioGRID) [PMID 33957083]; SRPK1 (IntAct/BioGRID) [PMID 23602568]; SRPK2 (IntAct/BioGRID) [PMID 23602568]; SRRM1 (BioGRID) [PMID 16159877, 33957083]; SRRM2 (BioGRID) [PMID 16159877]; SRSF1 (HPRD) [PMID 12234937]; SRSF6 (BioGRID) [PMID 33957083]; SURF4 (BioGRID) [PMID 33957083]; SYNCRIP (BioGRID) [PMID 33957083]; TBK1 (BioGRID) [PMID 37506885]; TBL3 (BioGRID) [PMID 33957083]; TERF2IP (BioGRID) [PMID 34079125]; TNFRSF21 (IntAct/BioGRID) [PMID 30021884]; TOP2B (BioGRID) [PMID 33957083]; TPX2 (BioGRID) [PMID 22939629]; TRAP1 (IntAct/BioGRID/HPRD) [PMID 12234937, 27173435, 35831314]; TRIM67 (BioGRID) [PMID 36215168]; TTC9C (BioGRID) [PMID 35271311]; U2AF2 (BioGRID) [PMID 35271311, 35831314]; U2SURP (BioGRID/HPRD) [PMID 12234937, 35271311, 35831314]; UBE2N (IntAct/BioGRID) [PMID 27173435]; UBE2O (BioGRID) [PMID 36273042]; UBTF (BioGRID) [PMID 33957083]; WBP11 (BioGRID) [PMID 33957083].
DNAJC8 interacts with WDR3 (BioGRID) [PMID 33957083]; WDR5 (BioGRID) [PMID 33022573]; WDR75 (BioGRID) [PMID 33957083]; XRCC3 (IntAct/BioGRID) [PMID 26496610]; YTHDF1 (BioGRID) [PMID 33961781]; ZNF330 (BioGRID) [PMID 34079125]; ZNF512 (BioGRID) [PMID 33957083]; ZNF512B (BioGRID) [PMID 33957083]; ZRANB1 (BioGRID) [PMID 35944360].
DNAJC8 is in a complex with ACIN1 (CORUM) [PMID 12226669]; ALYREF (CORUM) [PMID 12226669]; AQR (CORUM) [PMID 12226669]; BCAS2 (CORUM) [PMID 12226669]; BUD13 (CORUM) [PMID 12226669]; BUD31 (CORUM) [PMID 12226669]; CACTIN (CORUM) [PMID 12226669]; CD2BP2 (CORUM) [PMID 12226669]; CDC40 (CORUM) [PMID 12226669]; CDC5L (CORUM) [PMID 12226669]; CDK12 (CORUM) [PMID 12226669]; CFAP20 (CORUM) [PMID 12226669]; CHERP (CORUM) [PMID 12234937]; CIRBP (CORUM) [PMID 12226669]; CPSF6 (CORUM) [PMID 12226669]; CRNKL1 (CORUM) [PMID 12226669]; CTNNBL1 (CORUM) [PMID 12226669]; CWC15 (CORUM) [PMID 12226669]; CWC22 (CORUM) [PMID 12226669]; DDX17 (CORUM) [PMID 12226669]; DDX23 (CORUM) [PMID 12226669]; DDX39B (CORUM) [PMID 12226669]; DDX3X (CORUM) [PMID 12226669]; DDX41 (CORUM) [PMID 12226669]; DDX46 (CORUM) [PMID 12226669, 12234937].
DNAJC8 is in a complex with DDX5 (CORUM) [PMID 12226669]; DHX15 (CORUM) [PMID 12226669, 12234937]; DHX16 (CORUM) [PMID 12226669]; DHX38 (CORUM) [PMID 12226669]; DHX8 (CORUM) [PMID 12226669]; DHX9 (CORUM) [PMID 12226669]; EFTUD2 (CORUM) [PMID 12226669]; EIF4A3 (CORUM) [PMID 12226669]; ESS2 (CORUM) [PMID 12226669]; HMG20B (CORUM) [PMID 12234937]; HSPD1 (CORUM) [PMID 12234937]; HTATSF1 (CORUM) [PMID 12226669]; IGF2BP3 (CORUM) [PMID 12226669]; IK (CORUM) [PMID 12226669]; ISY1 (CORUM) [PMID 12226669]; LSM2 (CORUM) [PMID 12226669]; LSM3 (CORUM) [PMID 12226669]; LSM4 (CORUM) [PMID 12226669]; LSM6 (CORUM) [PMID 12226669]; LSM7 (CORUM) [PMID 12226669]; LUC7L3 (CORUM) [PMID 12226669]; MAGOH (CORUM) [PMID 12226669]; MFAP1 (CORUM) [PMID 12226669]; MOV10 (CORUM) [PMID 12226669]; MTREX (CORUM) [PMID 12226669].
DNAJC8 is in a complex with NCBP1 (CORUM) [PMID 12226669]; NCBP2 (CORUM) [PMID 12226669]; NUDT21 (CORUM) [PMID 12226669]; PABPC1 (CORUM) [PMID 12226669]; PAXBP1 (CORUM) [PMID 12226669]; PHF5A (CORUM) [PMID 12234937]; PLRG1 (CORUM) [PMID 12226669]; PPIE (CORUM) [PMID 12226669]; PPIH (CORUM) [PMID 12226669]; PPIL1 (CORUM) [PMID 12226669]; PPIL2 (CORUM) [PMID 12226669]; PPIL3 (CORUM) [PMID 12226669]; PPM1G (CORUM) [PMID 12226669]; PPWD1 (CORUM) [PMID 12226669]; PRP4K (CORUM) [PMID 12226669]; PRPF18 (CORUM) [PMID 12226669]; PRPF19 (CORUM) [PMID 12226669]; PRPF3 (CORUM) [PMID 12226669]; PRPF31 (CORUM) [PMID 12226669]; PRPF4 (CORUM) [PMID 12226669]; PRPF40A (CORUM) [PMID 12226669]; PRPF6 (CORUM) [PMID 12226669]; PRPF8 (CORUM) [PMID 12226669]; PUF60 (CORUM) [PMID 12226669, 12234937]; RBM15 (CORUM) [PMID 12226669].
DNAJC8 is in a complex with RBM17 (CORUM) [PMID 12226669, 12234937]; RBM22 (CORUM) [PMID 12226669]; RBM25 (CORUM) [PMID 12226669]; RBM39 (CORUM) [PMID 12226669]; RBM8A (CORUM) [PMID 12226669]; RNPS1 (CORUM) [PMID 12226669]; SART1 (CORUM) [PMID 12226669]; SF1 (CORUM) [PMID 12226669]; SF3A1 (CORUM) [PMID 12226669, 12234937]; SF3A2 (CORUM) [PMID 12226669, 12234937]; SF3A3 (CORUM) [PMID 12226669, 12234937]; SF3B1 (CORUM) [PMID 12226669, 12234937]; SF3B2 (CORUM) [PMID 12226669, 12234937]; SF3B3 (CORUM) [PMID 12226669, 12234937]; SF3B4 (CORUM) [PMID 12226669, 12234937]; SF3B5 (CORUM) [PMID 12234937]; SF3B6 (CORUM) [PMID 12226669, 12234937]; SLU7 (CORUM) [PMID 12226669]; SMNDC1 (CORUM) [PMID 12226669, 12234937]; SMU1 (CORUM) [PMID 12226669]; SNRNP200 (CORUM) [PMID 12226669]; SNRNP27 (CORUM) [PMID 12226669]; SNRNP40 (CORUM) [PMID 12226669]; SNRNP70 (CORUM) [PMID 12226669]; SNRPA (CORUM) [PMID 12226669].
DNAJC8 is in a complex with SNRPA1 (CORUM) [PMID 12226669, 12234937]; SNRPB (CORUM) [PMID 12226669, 12234937]; SNRPB2 (CORUM) [PMID 12226669, 12234937]; SNRPC (CORUM) [PMID 12226669]; SNRPD1 (CORUM) [PMID 12226669, 12234937]; SNRPD2 (CORUM) [PMID 12226669, 12234937]; SNRPD3 (CORUM) [PMID 12226669, 12234937]; SNRPE (CORUM) [PMID 12226669, 12234937]; SNRPF (CORUM) [PMID 12226669, 12234937]; SNRPG (CORUM) [PMID 12226669, 12234937]; SNU13 (CORUM) [PMID 12226669]; SNW1 (CORUM) [PMID 12226669]; SPEN (CORUM) [PMID 12226669]; SRRM1 (CORUM) [PMID 12226669]; SRRM2 (CORUM) [PMID 12226669]; SRRT (CORUM) [PMID 12226669]; SRSF1 (CORUM) [PMID 12226669, 12234937]; SRSF11 (CORUM) [PMID 12226669]; SRSF2 (CORUM) [PMID 12226669]; SRSF3 (CORUM) [PMID 12226669]; SRSF4 (CORUM) [PMID 12226669]; SRSF5 (CORUM) [PMID 12226669]; SRSF6 (CORUM) [PMID 12226669]; SRSF7 (CORUM) [PMID 12226669]; SRSF9 (CORUM) [PMID 12226669].
DNAJC8 is in a complex with SYF2 (CORUM) [PMID 12226669]; TCERG1 (CORUM) [PMID 12226669]; TFIP11 (CORUM) [PMID 12226669]; THOC1 (CORUM) [PMID 12226669]; THOC2 (CORUM) [PMID 12226669]; THOC3 (CORUM) [PMID 12226669]; THOC5 (CORUM) [PMID 12226669]; THOC6 (CORUM) [PMID 12226669]; THOC7 (CORUM) [PMID 12226669]; TRA2B (CORUM) [PMID 12226669]; TRAP1 (CORUM) [PMID 12234937]; TRIR (CORUM) [PMID 12226669]; TXNL4A (CORUM) [PMID 12226669]; U2AF1 (CORUM) [PMID 12226669, 12234937]; U2AF2 (CORUM) [PMID 12226669, 12234937]; U2SURP (CORUM) [PMID 12226669, 12234937]; USP39 (CORUM) [PMID 12226669]; VIRMA (CORUM) [PMID 12226669]; WBP11 (CORUM) [PMID 12226669]; WTAP (CORUM) [PMID 12226669]; XAB2 (CORUM) [PMID 12226669]; ZNF207 (CORUM) [PMID 12226669].